# Nectin1

Organism: Mus musculus
Source: miEAA, miRTarBase mature

microRNAs (7):
mmu-miR-218-5p, mmu-miR-329-3p, mmu-miR-362-3p, mmu-miR-374c-5p, mmu-miR-381-3p, mmu-miR-466q, mmu-miR-539-3p
